autosomal recessive limb-girdle muscular dystrophy type 2M
Caenorhabditis elegans, Alliance of Genome Resources disease annotations

An autosomal recessive limb-girdle muscular dystrophy that has material basis in homozygous or compound heterozygous mutation in the gene encoding fukutin (FKTN) on chromosome 9q31.

Identifier: DOID:0110296
Synonyms: autosomal recessive limb-girdle muscular dystrophy 13; LGMD2M; LGMDR13; limb-girdle muscular dystrophy-dystroglycanopathy, type C4; limb-girdle muscular dystrophy type 2M; MDDGC4
Parent terms: is a autosomal recessive limb-girdle muscular dystrophy
Evidence codes: IEA electronic annotation

Associated genes (5):
- W02B3.7 (uncharacterized protein): implicated via orthology, IEA based on FKTN (Hsa)
- Y22D7AL.11 (W02B3.4-like N-terminal domain-containing protein): implicated via orthology, IEA based on FKTN (Hsa)
- T07D3.4 (Nucleotidyltransferase family protein;W02B3.4-like N-terminal domain-containing protein): implicated via orthology, IEA based on FKTN (Hsa)
- T07A5.1 (uncharacterized protein): implicated via orthology, IEA based on FKTN (Hsa)
- W02B3.4 (uncharacterized protein): implicated via orthology, IEA based on FKTN (Hsa)
